# B-1 B cell homeostasis (GO:0001922)

Organism: Mus musculus
Source: miEAA, GO Annotations indirect mature

microRNAs (22):
- mmu-miR-223-3p
- mmu-miR-199a-5p
- mmu-miR-29b-3p
- mmu-miR-106a-5p
- mmu-miR-24-3p
- mmu-miR-124-3p
- mmu-miR-144-3p
- mmu-miR-129-5p
- mmu-miR-375-3p
- mmu-miR-101a-3p
- mmu-miR-136-5p
- mmu-miR-155-5p
- mmu-miR-324-3p
- mmu-miR-31-5p
- mmu-miR-17-3p
- mmu-miR-101b-3p
- mmu-miR-23a-3p
- mmu-miR-20b-5p
- mmu-miR-873a-5p
- mmu-miR-5101
- mmu-miR-107-3p
- mmu-miR-210-3p
